Organism: Homo sapiens
Source: miEAA, miRPathDB GO Biological process mature

microRNAs (2):
hsa-miR-646, hsa-miR-424-5p

microRNA set: regulation of protein complex stability
